# cfa-miR-451

Organism: Canis lupus familiaris
Source: miRDB v6.0
Method: targets predicted by MirTarget, scored from 50 to 100; a score above 80 is most likely real

Predicted targets, score 80 to 90 (6):
HSPE1, APRT, TMEM185B, SMIM14, FEM1B, NKX3-2

Predicted targets, score 90 to 100 (1):
OSR1

Transcript models since retired from RefSeq, score 80 or more (4):
- XM_005630160
- XM_005630159
- XM_005618616
- XM_005630158
